Compounds and their targets, Probes & Drugs
Organism: Homo sapiens
Each line gives the genes, then the name.

ADORA1 (biochemical pActivity 6.08; cellular pActivity 7.92); ADORA3 (cellular pActivity 8.3) -> PD180609
ADORA1 (biochemical pActivity 6.09); ADORA2A (biochemical pActivity 5.88) -> PD092770
ADORA1 (biochemical pActivity 6.0; cellular pActivity 6.0) -> PD182123
ADORA1 (biochemical pActivity 6.13); ADORA2A (biochemical pActivity 5.36); NS5B (biochemical pActivity 6.12) -> PD077382
ADORA1 (biochemical pActivity 6.13; cellular pActivity 5.98); ADORA2A (biochemical pActivity 8.0; cellular pActivity 8.07) -> Desmethyl SCH 442416
ADORA1 (biochemical pActivity 6.17); ADORA2A (biochemical pActivity 5.56) -> S-adenosylmethionine
ADORA1 (biochemical pActivity 6.17); ADORA2A (biochemical pActivity 7.46) -> PD181913
ADORA1 (biochemical pActivity 6.2); ADORA2A (cellular pActivity 5.72) -> PD187237
ADORA1 (biochemical pActivity 6.25); ADORA2A (biochemical pActivity 6.92) -> CV 1808
ADORA1 (biochemical pActivity 6.3) -> PD218519
ADORA1 (biochemical pActivity 6.3); ADORA2A (biochemical pActivity 5.77); ADORA2B (biochemical pActivity 5.77) -> PD179187
ADORA1 (biochemical pActivity 6.33); ADORA2A (biochemical pActivity 6.48) -> Crotonosid
ADORA1 (biochemical pActivity 6.33; cellular pActivity 5.25); ADORA2A (biochemical pActivity 5.81; cellular pActivity 6.84); ADORA2B (cellular pActivity 9.15) -> PD091721
ADORA1 (biochemical pActivity 6.36); ADORA2A (biochemical pActivity 4.77); ADORA2B (biochemical pActivity 4.77; cellular pActivity 4.99) -> PD184779
ADORA1 (biochemical pActivity 6.38); ADORA2B (antagonist; biochemical pActivity 8.7; cellular pActivity 7.66) -> PSB-12105
ADORA1 (biochemical pActivity 6.3; cellular pActivity 6.46); ADORA2A (biochemical pActivity 7.75; cellular pActivity 8.92) -> SCH-63390
ADORA1 (biochemical pActivity 6.41; cellular pActivity 5.65); ADORA2A (biochemical pActivity 5.76; cellular pActivity 6.48); ADORA2B (antagonist; biochemical pActivity 9.4; cellular pActivity 8.93) -> PSB-0788
ADORA1 (biochemical pActivity 6.44); AMPC (biochemical pActivity 4.05); POLB (biochemical pActivity 6.15) -> PD094033
ADORA1 (biochemical pActivity 6.45; cellular pActivity 5.42); ADORA2A (biochemical pActivity 6.04; cellular pActivity 6.63); ADORA2B (cellular pActivity 8.6) -> PD091715
ADORA1 (biochemical pActivity 6.46); ADORA2A (cellular pActivity 5.31) -> PD187236
ADORA1 (biochemical pActivity 6.46; cellular pActivity 9.1); ADORA2A (biochemical pActivity 7.18); ADORA3 (biochemical pActivity 5.68) -> PD183082
ADORA1 (biochemical pActivity 6.55); ADORA2A (biochemical pActivity 5.96) -> METHYLTHIOADENOSINE
ADORA1 (biochemical pActivity 6.57); ADORA2A (biochemical pActivity 6.36; cellular pActivity 6.99); ADORA2B (cellular pActivity 8.66) -> PD091711
ADORA1 (biochemical pActivity 6.57; cellular pActivity 6.56); ADORA2A (biochemical pActivity 5.97; cellular pActivity 6.93) -> PD217768
ADORA1 (biochemical pActivity 6.58); ADORA2A (biochemical pActivity 8.4) -> A2AR antagonist 1
ADORA1 (biochemical pActivity 6.58; cellular pActivity 6.89); ADORA2A (biochemical pActivity 6.07; cellular pActivity 6.6); ADORA2B (biochemical pActivity 6.07; cellular pActivity 6.6) -> PD179612
ADORA1 (biochemical pActivity 6.61); ADORA2A (biochemical pActivity 6.48) -> Adenosine-N1-oxide
ADORA1 (biochemical pActivity 6.64); ADORA2A (biochemical pActivity 6.06); ADORA3 (biochemical pActivity 5.8) -> PD092334
ADORA1 (biochemical pActivity 6.64; cellular pActivity 5.6); MAOB (biochemical pActivity 6.73; cellular pActivity 7.46); ADORA2A (biochemical pActivity 6.37; cellular pActivity 7.4) -> CAY10680
ADORA1 (biochemical pActivity 6.67; cellular pActivity 7.35); ADORA3 (cellular pActivity 6.73); ADORA2A (cellular pActivity 6.48) -> PD180709
ADORA1 (biochemical pActivity 6.7); ADORA3 (cellular pActivity 5.5) -> LUF5419
ADORA1 (biochemical pActivity 6.72; cellular pActivity 6.7); ADORA2A (biochemical pActivity 7.92; cellular pActivity 6.96) -> ST-4206
ADORA1 (biochemical pActivity 6.78) -> PD217996
ADORA1 (biochemical pActivity 6.79); ADORA2A (biochemical pActivity 6.78); ADORA2B (biochemical pActivity 6.78) -> YT-146
ADORA1 (biochemical pActivity 6.88); CXCR2 (cellular pActivity 5.55); CX3CR1 (antagonist; biochemical pActivity 8.14; cellular pActivity 8.41) -> KAND567
ADORA1 (biochemical pActivity 6.89; cellular pActivity 7.68); ADORA2A (biochemical pActivity 5.43; cellular pActivity 6.64); ADORA3 (cellular pActivity 7.0) -> PD180610
ADORA1 (biochemical pActivity 6.92); ADORA3 (biochemical pActivity 7.4); ADORA2B (biochemical pActivity 7.29) -> BWA1433
ADORA1 (biochemical pActivity 6.96) -> KW-6002
ADORA1 (biochemical pActivity 6.97); ADORA2A (biochemical pActivity 6.78; cellular pActivity 4.9); ADORA3 (biochemical pActivity 7.04) -> PD219099
ADORA1 (biochemical pActivity 7.01); ADORA2A (biochemical pActivity 5.79); ADORA2B (biochemical pActivity 5.79) -> PD093877
